Organism: Homo sapiens
Source: Harmonizome dataset CCLE Cell Line Gene Mutation Profiles
Set type: cell line
Association: gene-cell line associations by mutation of gene in cell line
Measurement: gene mutation by hybrid capture sequencing

Genes (98):
CCDC50, PDGFRA, MAML3, RPS6KL1, ARID1A, MYO3A, RECQL4, PRKCB, LRP1, KIT, MAP4K4, EP300, VEGFC, CHD1, INPP4B, TP53, PKHD1, ADCK1, GRIA3, NCOA3, PTEN, AKAP6, ALPK2, CNTN6, TRIM33,
ERCC6, NCAM1, KPNA5, AKAP9, DST, TMPRSS2, MLLT1, ILK, CDK11B, HNF1A, MAP3K9, PTK2B, CARD11, NEK3, MAP3K14, CACNB2, EXT2, TP63, CREB3L2, THRAP3, MELK, MAF, MAP3K1, LRRC7, PMS1,
NR1H2, KALRN, TTN, GCNT2, PCDH15, SLC6A8, FBN1, FAS, TAF1, ACVR2B, ADAM28, HIF1A, ADAMTS2, TEC, ITPR2, STK31, GRIN2A, EXT1, NPM1, GUCY2C, RAPGEF2, YWHAH, ROBO2, WNK4, TG,
CNTN5, MAPK12, DDR2, EIF5A2, ATRX, CHIC2, CATSPERB, PLCG1, LMNA, EPHA6, AKAP12, MAPKAPK3, PRKDC, ALK, CEP43, FN1, GNAS, PAX3, CREBBP, BRD3, NFIA, KLK7, BTG1

Set: OCILY10
cell line derived from haematopoietic_and_lymphoid_tissue (Cancer Cell Line Encyclopedia)
